activin receptor signaling pathway
Mus musculus, Gene Ontology annotations

The series of molecular signals initiated by an extracellular ligand binding to an activin receptor on the surface of a target cell, and ending with the regulation of a downstream cellular process, e.g. transcription.

Identifier: GO:0032924
Synonyms: activin receptor signalling pathway
Parent terms: is a transforming growth factor beta receptor superfamily signaling pathway
Child terms with annotated genes: nodal signaling pathway (12)
Aspect: biological process
Evidence codes: IBA biological aspect of ancestor; IDA direct assay; IEA electronic annotation; ISO sequence orthology; ISS sequence or structural similarity; NAS non-traceable author statement

Genes annotated directly (15):
- Acvr1b (activin A receptor, type 1B): acts upstream of or within, IDA PMID:16115198; ISO | involved in, IBA; ISO; IEA
- Acvr1c (activin A receptor, type IC): acts upstream of or within, ISO | involved in, IBA; ISO
- Acvr2a (activin receptor IIA): acts upstream of or within, ISO | involved in, IBA; IEA; ISO
- Acvr2b (activin receptor IIB): acts upstream of or within, ISO | involved in, IBA; IEA; ISO
- Acvrl1 (activin A receptor, type II-like 1): involved in, IEA
- Bmpr2 (bone morphogenetic protein receptor type 2): involved in, IEA
- Gdf11 (growth differentiation factor 11): involved in, IEA
- Inhba (inhibin beta-A): involved in, ISS; IEA; ISO
- Inhbb (inhibin beta-B): involved in, ISS; IEA; ISO
- Inhbe (inhibin beta-E): acts upstream of or within, ISO
- Smad2 (SMAD family member 2): involved in, NAS PMID:15150278; IBA; IEA; ISO
- Smad3 (SMAD family member 3): involved in, NAS PMID:15150278; IBA; IEA; ISO
- Smad4 (SMAD family member 4): involved in, NAS PMID:15150278
- Tgfbr1 (transforming growth factor, beta receptor I): involved in, ISS; IBA
- Tgfbr2 (transforming growth factor, beta receptor II): involved in, IBA

Genes annotated directly: involved in, IEA; ISO (6):
Acvr1, Bmp10, Gdf2, Gdf6, Gdf7, Hjv

Complexes and other annotated entities (1):
- SMAD2-SMAD3-SMAD4 complex: involved in, NAS PMID:15150278

Further genes annotated to more specific terms (8):
Cited2 Tgif2 Cripto Tgif1 Nodal Nog Zic2 Cfc1
